intracellular membrane-bounded organelle (part 2 of 2)
Homo sapiens, Harmonizome dataset GO Cellular Component Annotations 2023

Organized structure of distinctive morphology and function, bounded by a single or double lipid bilayer membrane and occurring within the cell. Includes the nucleus, mitochondria, plastids, vacuoles, and vesicles. Excludes the plasma membrane. (Gene Ontology, GO_0043231)

Link: http://amigo.geneontology.org/amigo/term/GO:0043231
Set type: cellular component
Association: gene-cellular component associations from curated gene annotations
Measurement: association by literature curation

Genes, continued:
MSX1, MSX2, MT1A, MT1B, MT1E, MT1F, MT1G, MT1H, MT1L, MT1M, MT1X, MT2A, MTA1, MTA2, MTA3, MTCH2, MTDH, MTF2, MTMR2, MTOR, MTPAP, MTPN, MTREX, MTUS1, MTUS2,
MUC1, MUC5B, MUS81, MUTYH, MVB12A, MVB12B, MVK, MVP, MX1, MX2, MXI1, MYB, MYBBP1A, MYBL1, MYBL2, MYC, MYCBP, MYCBP2, MYCN, MYCNOS, MYCT1, MYD88, MYEF2, MYF6, MYG1,
MYH10, MYH15, MYH2, MYH9, MYLK2, MYO1C, MYO6, MYOCD, MYOD1, MYOF, MYOG, MYPN, MYRF, MYRFL, MYSM1, MYT1, MYT1L, N4BP1, N4BP2L2, NAA10, NAA15, NAA16, NAA20, NAA30, NAA40,
NAA50, NAB1, NAB2, NABP1, NABP2, NACC1, NACC2, NAE1, NAIF1, NANOG, NANOGP8, NANOS2, NANOS3, NAP1L1, NAP1L2, NAP1L3, NAP1L4, NASP, NAT10, NAT14, NBN, NBR1, NCAPD2, NCAPG, NCAPG2,
NCAPH2, NCBP1, NCBP2, NCBP3, NCDN, NCOA1, NCOA2, NCOA3, NCOA4, NCOA6, NCOA7, NCOR1, NCOR2, NCS1, NDC80, NDFIP2, NDN, NDRG1, NDUFA9, NDUFAF3, NECAB3, NEDD4, NEDD8, NEDD9, NEIL1,
NEIL2, NEIL3, NEK1, NEK2, NEK3, NEK6, NEK7, NELFA, NELFB, NELFCD, NELFE, NEU1, NEUROD1, NEUROD2, NEUROD4, NEUROD6, NEUROG1, NEUROG2, NEUROG3, NEXMIF, NF1, NF2, NFAT5, NFATC1, NFATC2,
NFATC3, NFATC4, NFE2, NFE2L1, NFE2L2, NFE2L3, NFE4, NFIA, NFIB, NFIC, NFIL3, NFIX, NFKB1, NFKB2, NFKBIA, NFKBID, NFKBIL1, NFKBIZ, NFRKB, NFS1, NFU1, NFX1, NFXL1, NFYA, NFYB,
NFYC, NGLY1, NGRN, NHEJ1, NHERF1, NHLRC1, NIBAN2, NIF3L1, NIPBL, NIPSNAP3A, NISCH, NIT1, NKAP, NKAPL, NKRF, NKTR, NKX1-1, NKX1-2, NKX2-1, NKX2-2, NKX2-3, NKX2-4, NKX2-5, NKX2-6, NKX2-8,
NKX3-1, NKX3-2, NKX6-1, NKX6-2, NKX6-3, NLRC3, NLRC4, NLRC5, NLRP1, NLRP12, NLRP2, NLRP2B, NLRP3, NLRP5, NMD3, NME1, NME2, NME2P1, NME8, NMNAT1, NMRAL1, NMRK2, NOAZFP, NOC2L, NOCT,
NOL9, NONO, NOP16, NOP53, NOS1, NOS1AP, NOS2, NOS3, NOSIP, NOTCH1, NOTCH2, NOTCH4, NOVA1, NOVA2, NOX4, NPAP1, NPAS2, NPAT, NPC1, NPEPL1, NPHP4, NPLOC4, NPM1, NPM2, NPPA,
NPPB, NR0B1, NR0B2, NR1D1, NR1D2, NR1H2, NR1H3, NR1I3, NR2E3, NR2F1, NR2F2, NR2F6, NR3C1, NR3C2, NR4A1, NR4A2, NR4A3, NR5A1, NR5A2, NR6A1, NRDE2, NREP, NRIP1, NRL, NSD1,
NSD2, NSD3, NSFL1C, NSG1, NSMCE1, NSMCE2, NSMCE3, NSMCE4A, NSMF, NSRP1, NSUN2, NT5C, NT5C1B, NT5C3A, NTAN1, NTAQ1, NTHL1, NTMT1, NTMT2, NTS, NUAK1, NUCKS1, NUCLEOLIN, NUDT1, NUDT11,
NUDT12, NUDT16, NUDT16L1, NUDT21, NUDT3, NUDT4, NUDT5, NUDT9, NUFIP1, NUFIP2, NUMA1, NUP37, NUP42, NUPR1, NUPR2, NVL, NXF1, NXF2, NXF3, NXF5, NXN, NXT1, NXT2, NYNRIN, OAS1,
OAS2, OAS3, OAZ1, OAZ2, OAZ3, OCM2, OCRL, ODAM, ODF1, OGDH, OGG1, OGT, OIP5, OLFM2, OLIG1, OLIG2, OLIG3, OLR1, OMP, ONECUT1, ONECUT2, ONECUT3, OOEP, OPTN, ORC1,
ORC2, ORC4, ORC5, OSBP, OSBP2, OSBPL10, OSBPL11, OSBPL1A, OSBPL2, OSBPL3, OSBPL5, OSBPL6, OSBPL7, OSBPL8, OSBPL9, OSGEP, OSR2, OTUB1, OTUB2, OTUD3, OTUD5, OTUD7A, OTUD7B, OTX1, OTX2,
OVCA2, OVGP1, OVOL1, OVOL2, OVOL3, OXSR1, P3H2, P3H4, P4HA1, P4HA2, PA2G4, PABIR1, PABPC1, PABPC1L, PABPC1L2A, PABPC3, PABPC4, PABPC4L, PABPC5, PABPN1, PABPN1L, PACRG, PACSIN2, PADI3, PADI4,
PAGE4, PAGR1, PAK2, PALB2, PALLD, PANK1, PANK2, PANK3, PANK4, PAPOLA, PAPOLB, PAPOLG, PARD6A, PARD6B, PARD6G, PARG, PARK7, PARM1, PARN, PARP1, PARP10, PARP11, PARP12, PARP14, PARP15,
PARP2, PARP4, PARP9, PASD1, PASK, PATL2, PATZ1, PAWR, PAX2, PAX6, PAX8, PAXBP1, PAXIP1, PAXX, PBK, PBRM1, PBX1, PBX2P1, PBX4, PBXIP1, PCBP1, PCBP2, PCBP3, PCBP4, PCDH1,
PCGF1, PCGF2, PCGF3, PCGF5, PCGF6, PCID2, PCIF1, PCLAF, PCNA, PCNP, PCP4, PCSK2, PCYT1A, PDCD11, PDCD2, PDCD4, PDCD5, PDCD6, PDE2A, PDE4A, PDE4B, PDE4C, PDE4D, PDE4DIP, PDGFRA,
PDGFRB, PDHA1, PDHA2, PDHB, PDIA3, PDLIM4, PDS5A, PDS5B, PDX1, PDXDC1, PDXDC2P, PDXK, PDZD2, PDZD7, PEA15, PEBP1, PEG3, PELP1, PER1, PER2, PER3, PERM1, PEX11B, PEX14, PEX2,
PFDN2, PFDN4, PFKM, PFKP, PFN1, PGAM2, PGBD5, PGD, PGK2, PGR, PHACTR1, PHAX, PHB1, PHB2, PHC1, PHC2, PHC3, PHF1, PHF11, PHF12, PHF13, PHF19, PHF23, PHF24, PHF3,
PHF5A, PHF6, PHF7, PHF8, PHIP, PHLDA1, PHLDB1, PHLPP1, PHLPP2, PIAS1, PIAS2, PIAS4, PIBF1, PICALM, PIDD1, PIERCE1, PIH1D1, PIK3C2A, PIK3C2B, PIK3CB, PIK3R1, PIK3R2, PIK3R4, PIM1, PIN1,
PIN4, PINK1, PIP, PIP4K2B, PIP5K1A, PIR, PITHD1, PITPNA, PITPNM1, PITX1, PITX2, PITX3, PIWIL2, PIWIL3, PIWIL4, PKD1, PKD2L1, PKIA, PKIB, PKIG, PKM, PKN1, PKN2, PKP1, PKP2,
PKP3, PKP4, PLA2G15, PLA2G4A, PLAA, PLAAT1, PLAGL1, PLAGL2, PLCB1, PLCG2, PLCH1, PLCZ1, PLD1, PLD2, PLD4, PLEKHM1, PLIN5, PLK1, PLK2, PLK3, PLRG1, PLSCR1, PLSCR2, PLSCR3, PLTP,
PMAIP1, PMEPA1, PMF1, PMIS2, PML, PMP2, PMPCA, PMS1, PMS2, PNKP, PNRC1, PNRC2, PODXL, POGK, POLA1, POLB, POLD1, POLD2, POLDIP2, POLDIP3, POLE, POLE2, POLE3, POLE4, POLG,
POLH, POLL, POLM, POLN, POLR2A, POLR2B, POLR2C, POLR2D, POLR2E, POLR2F, POLR2G, POLR2H, POLR2I, POLR2J, POLR2K, POLR2L, POLR3A, POLR3G, POLR3GL, POLR3H, POP7, POR, POU1F1, POU2AF2, POU2AF3,
POU2F1, POU2F2, POU2F3, POU3F1, POU3F3, POU4F1, POU4F2, POU4F3, POU5F1, PPAN, PPARA, PPARD, PPARG, PPARGC1A, PPARGC1B, PPCS, PPEF1, PPEF2, PPIA, PPIB, PPIC, PPID, PPIE, PPIG, PPIH,
PPIL1, PPIL2, PPIL4, PPM1A, PPM1B, PPM1D, PPM1G, PPM1H, PPM1M, PPM1N, PPP1CA, PPP1CB, PPP1CC, PPP1R10, PPP1R11, PPP1R13B, PPP1R13L, PPP1R16B, PPP1R7, PPP1R8, PPP2CA, PPP2R1A, PPP2R3B, PPP2R5A, PPP2R5B,
PPP2R5C, PPP2R5D, PPP2R5E, PPP4C, PPP4R2, PPP5C, PPP6R1, PPP6R2, PPP6R3, PPRC1, PPT1, PPT2, PQBP1, PRAG1, PRAME, PRC1, PRCC, PRCP, PRDM1, PRDM10, PRDM11, PRDM12, PRDM13, PRDM14, PRDM15,
PRDM16, PRDM2, PRDM4, PRDM5, PRDM6, PRDM7, PRDM8, PRDM9, PRDX1, PRDX3, PRDX4, PRDX5, PRDX6, PREB, PRICKLE1, PRICKLE4, PRIMPOL, PRKAA1, PRKAA2, PRKAB1, PRKAB2, PRKACA, PRKACB, PRKACG, PRKAG1,
PRKCB, PRKCD, PRKCE, PRKCI, PRKCSH, PRKD2, PRKDC, PRKN, PRKRA, PRKX, PRM2, PRMT1, PRMT2, PRMT3, PRMT5, PRMT6, PRMT7, PRMT8, PRNP, PRODH, PROX1, PROX2, PRP4K, PRPF18, PRPF19,
PRPF3, PRPF31, PRPF38A, PRPF4, PRPF6, PRPF8, PRR11, PRR19, PRSS23, PRSS37, PRTN3, PSAP, PSEN1, PSEN2, PSG1, PSIP1, PSMA1, PSMA2, PSMA3, PSMA4, PSMA5, PSMA6, PSMA7, PSMA8, PSMB1,
PSMB10, PSMB11, PSMB2, PSMB3, PSMB4, PSMB5, PSMB6, PSMB7, PSMB8, PSMC1, PSMC2, PSMC3, PSMC4, PSMC5, PSMC6, PSMD1, PSMD10, PSMD11, PSMD13, PSMD14, PSMD2, PSMD3, PSMD4, PSMD7, PSMD8,
PSMD9, PSME3, PSME3IP1, PSME4, PSMG1, PSMG2, PSPC1, PTBP1, PTBP2, PTBP3, PTCH1, PTEN, PTF1A, PTGES3, PTGES3L, PTGIS, PTGS1, PTH1R, PTK2, PTK2B, PTK6, PTMA, PTMS, PTP4A1, PTP4A2,
PTP4A3, PTPA, PTPMT1, PTPN11, PTPN12, PTPN13, PTPN14, PTPN18, PTPN2, PTPN22, PTPN23, PTPN6, PTPRE, PTPRK, PTPRN, PTTG1, PTTG1IP, PURA, PURB, PURG, PUS1, PUS10, PUS3, PUS7, PUS7L,
PUSL1, PWP1, PWWP2A, PWWP2B, PWWP3A, PXT1, PYCARD, PYDC1, PYDC2, PYROXD1, QKI, QRICH1, QSOX1, RAB11A, RAB11FIP1, RAB11FIP2, RAB11FIP3, RAB11FIP5, RAB14, RAB20, RAB29, RAB2A, RAB30, RAB3IP, RAB43,
RAB5A, RAB5B, RABEP1, RABEP2, RABEPK, RABGAP1L, RABL6, RAC1, RACGAP1, RACK1, RAD17, RAD18, RAD21, RAD21L1, RAD23A, RAD23B, RAD50, RAD51, RAD51AP1, RAD51B, RAD51C, RAD51D, RAD52, RAD54B, RAD54L2,
RAD9A, RAD9B, RAE1, RAET1G, RAG1, RAI2, RALGAPA1, RALGDS, RALY, RALYL, RAMAC, RAN, RANBP1, RANBP2, RANBP3, RANBP6, RANBP9, RANGAP1, RANGRF, RAP1GDS1, RAPGEF1, RAPGEF5, RARA, RARB, RARG,
RARS1, RASSF1, RASSF2, RASSF5, RB1, RBAK, RBBP4, RBBP5, RBBP6, RBBP7, RBBP8, RBFOX1, RBFOX2, RBFOX3, RBM10, RBM11, RBM14, RBM15, RBM15B, RBM20, RBM22, RBM26, RBM27, RBM3, RBM4,
RBM42, RBM45, RBM46, RBM47, RBM5, RBM6, RBM7, RBM8A, RBMS1, RBMS2, RBMS3, RBMX, RBMX2, RBMY1A1, RBMY1B, RBP7, RBPJ, RBSN, RBX1, RC3H2, RCAN1, RCAN2, RCAN3, RCC1, RCHY1,
RCOR1, RD3, RDH10, RDH14, RDH16, RDH5, REC8, RECQL, RECQL4, RECQL5, REEP6, REL, RELA, RELB, REPS1, RERE, RERG, RESF1, REST, RETREG1, REV3L, REXO1, REXO1L1P, REXO2, REXO4,
REXO5, RFC1, RFC2, RFC3, RFC4, RFC5, RFWD3, RFX1, RFX2, RFX3, RFX5, RFX6, RFXANK, RFXAP, RGCC, RGN, RGS10, RGS12, RGS14, RGS2, RGS22, RGS3, RGS4, RGS5, RGS7BP,
RGS8, RHNO1, RHOB, RHOXF1, RIBC2, RIC3, RIDA, RIMBP3, RIMBP3B, RIMBP3C, RING1, RIOK2, RIOX1, RIPK3, RIPPLY1, RIPPLY2, RIPPLY3, RIT2, RITA1, RLIM, RMI1, RMI2, RMND5A, RMND5B, RMP64,
RND1, RNF10, RNF111, RNF112, RNF113A, RNF125, RNF126, RNF13, RNF138, RNF14, RNF144A, RNF146, RNF168, RNF169, RNF187, RNF2, RNF20, RNF216, RNF220, RNF25, RNF34, RNF38, RNF4, RNF40, RNF6,
RNF7, RNF8, RNGTT, RNMT, RNPC3, RNPS1, ROPN1, RORA, RORB, RORC, RPA1, RPA2, RPA4, RPAIN, RPAP2, RPIA, RPL10, RPL10A, RPL10L, RPL13, RPL13A, RPL13AP3, RPL15, RPL17, RPL18,
RPL22, RPL23A, RPL27, RPL3, RPL30, RPL36AL, RPL37A, RPL4, RPL5, RPL6, RPL7, RPL7A, RPL9, RPLP0, RPP30, RPP40, RPRD1A, RPRD1B, RPS13, RPS15, RPS18, RPS2, RPS24, RPS25, RPS27,
RPS27A, RPS27AP5, RPS27L, RPS3, RPS3A, RPS4Y1, RPS6, RPS6KA2, RPS6KA4, RPS6KA5, RPS7, RPS8, RPS9, RPSA, RRAGA, RRAGB, RRAGC, RRAGD, RREB1, RRN3, RRN3P2, RRP1, RRP12, RRP1B, RSBN1,
RSBN1L, RSF1, RSPH1, RSRC1, RSRP1, RTCA, RTCB, RTEL1, RTF2, RTKN2, RTRAF, RUBCN, RUBCNL, RUFY1, RUMY1, RUMY2, RUMY3, RUMY4, RUNDC3A, RUNX1, RUNX1T1, RUNX2, RUNX3, RUVBL1, RUVBL2,
RXRA, RXRB, RYBP, RYK, S100A1, S100A11, S100A12, S100A13, S100A16, S100A4, S100A5, S100A6, S100A7, S100A8, S100A9, S100B, S100P, S100PBP, S1PR1, SAAL1, SAC3D1, SACK1G, SACS, SAE1, SAFB,
SAFB2, SALL1, SALL2, SALL3, SALL4, SAMD1, SAMD9, SAMHD1, SAMSN1, SAP18, SAP30, SAP30BP, SAP30L, SARNP, SARS1, SART1, SART3, SASH3, SATB1, SAV1, SAXO6, SAYSD1, SBDS, SBNO1, SBNO2,
SCAF4, SCAF8, SCAI, SCAMP2, SCAMP3, SCAND1, SCARB1, SCCPDH, SCFD1, SCGN, SCML2, SCNM1, SCP2, SCRN1, SCX, SDCBP, SDE2, SDR16C5, SDR39U1, SDR9C7, SEC13, SEC14L2, SEC16B, SEC23IP, SEC24D,
SEC31A, SEM1, SEMG1, SEMG2, SENP1, SENP3, SENP5, SENP6, SENP7, SEPSECS, SEPTIN2, SEPTIN4, SEPTIN7, SERBP1, SERF1A, SERF2, SERGEF, SERINC5, SERPINA1, SERPINA3, SERPINA5, SERPINB3, SERPINB6, SERPINB9, SERTAD1,
SERTAD2, SERTAD3, SERTM1, SERTM2, SESN1, SET, SETD1A, SETD2, SETD4, SETD5, SETD6, SETD7, SETDB1, SETDB2, SETMAR, SETSIP, SETX, SF3A1, SF3A2, SF3A3, SF3B1, SF3B2, SF3B3, SF3B4, SF3B5,
SF3B6, SFI1, SFMBT1, SFMBT2, SFPQ, SFR1, SFRP4, SFXN4, SGK1, SGMS1, SGTA, SH3BGRL, SH3BP1, SH3RF2, SHFL, SHLD2, SHMT1, SHMT2, SHOC2, SHOX, SHOX2, SHROOM4, SIAH1, SIAH2, SIK1,
SIK2, SIN3A, SIN3B, SINHCAF, SIRT1, SIRT2, SIRT3, SIRT5, SIRT6, SIRT7, SIX1, SIX2, SIX3, SIX4, SIX5, SIX6, SKI, SKIC3, SKIC8, SKIL, SKOR1, SKOR2, SKP1, SLA2, SLBP,
SLC10A7, SLC11A2, SLC15A3, SLC16A1, SLC16A10, SLC18A2, SLC25A1, SLC25A10, SLC25A11, SLC25A19, SLC25A31, SLC25A42, SLC25A5, SLC25A6, SLC26A11, SLC29A3, SLC2A13, SLC2A14, SLC2A4RG, SLC30A2, SLC30A9, SLC35B1, SLC35F6, SLC35H1, SLC39A11,
SLC39A9, SLC49A4, SLC4A1AP, SLC5A1, SLC5A5, SLC66A1, SLC7A14, SLC7A5, SLC9A6, SLC9A7, SLCO5A1, SLF1, SLF2, SLFN11, SLFN12, SLFN14, SLTM, SLU7, SMAD2, SMAD3, SMAD4, SMAD5, SMAD6, SMAD7, SMAD9,
SMARCA1, SMARCA2, SMARCA4, SMARCA5, SMARCAD1, SMARCAL1, SMARCB1, SMARCC1, SMARCD1, SMARCD2, SMARCD3, SMARCE1, SMC1A, SMC1B, SMC2, SMC3, SMC4, SMC5, SMC6, SMG1, SMG5, SMG6, SMG7, SMN1, SMNDC1,
SMO, SMOX, SMTNL1, SMU1, SMURF2, SMYD1, SMYD2, SMYD3, SMYD4, SNAI1, SNAI2, SNAPC2, SNAPC3, SNAPC4, SNAPC5, SNCA, SND1, SNF8, SNIP1, SNRK, SNRNP200, SNRNP25, SNRNP27, SNRNP35, SNRNP40,
SNRNP70, SNRPA, SNRPA1, SNRPB, SNRPB2, SNRPD1, SNRPD2, SNRPD3, SNRPE, SNRPF, SNRPG, SNU13, SNW1, SNX1, SNX10, SNX14, SNX15, SNX16, SNX17, SNX19, SNX25, SNX27, SNX5, SNX8, SOBP,
SOD1, SOHLH2, SORBS1, SORBS2, SORCS2, SOX1, SOX10, SOX11, SOX13, SOX15, SOX17, SOX18, SOX2, SOX30, SOX4, SOX5, SOX6, SOX7, SOX8, SOX9, SP100, SP110, SP140, SP140L, SP7,
SPACA9, SPACDR, SPAG6, SPAG8, SPANXA1, SPANXB1, SPANXD, SPARC, SPART, SPAST, SPATA18, SPATA24, SPATA31H1, SPATA33, SPDEF, SPDL1, SPDYA, SPDYC, SPECC1, SPEN, SPESP1, SPG21, SPHK1, SPHK2, SPI1,
SPIB, SPIC, SPIN1, SPINDOC, SPINK5, SPMIP6, SPOCD1, SPOP, SPOPL, SPPL2A, SPPL3, SPRN, SPRTN, SPRY2, SPRYD4, SPTAN1, SPTBN2, SPZ1, SQLE, SQSTM1, SRARP, SRCAP, SREBF1, SREBF2, SRF,
SRFBP1, SRP14, SRP54, SRPK1, SRPK2, SRPK3, SRRD, SRRM1, SRRM2, SRRM4, SRSF1, SRSF10, SRSF11, SRSF2, SRSF4, SRSF7, SRY, SS18, SS18L1, SSB, SSBP1, SSBP2, SSBP3, SSBP4, SSRP1,
SSUH2, SSX1, SSX2, SSX3, SSX4, SSX5, SSX6P, SSX7, SSX8P, SSX9P, ST18, STAG1, STAG2, STAG3, STAM, STAM2, STAMBP, STARD3, STARD3NL, STARD9, STAT1, STAT2, STAT3, STAT4, STAT5A,
STAT5B, STAT6, STC1, STEEP1, STH, STIP1, STK11, STK11IP, STK17A, STK17B, STK24, STK3, STK33, STK36, STK38, STK39, STK4, STON1, STOX1, STOX2, STPG4, STRA8, STRADA, STRADB, STRBP,
STRIP1, STS, STUB1, STX12, STX16, STX2, STXBP2, STYX, SUB1, SUDS3, SUFU, SULT2B1, SUMO1, SUMO1P1, SUMO2, SUMO3, SUMO4, SUN1, SUPT16H, SUPT3H, SUPT4H1, SUPT5H, SUPT7L, SUPV3L1, SUV39H1,
SUV39H2, SUZ12, SVEP1, SVIL, SWAP70, SWI5, SWT1, SYBU, SYCE3, SYCP2, SYCP3, SYF2, SYK, SYNCRIP, SYNDIG1, SYNDIG1L, SYNE1, SYNE2, SYNPO, SYNPO2, SYNPO2L, SYT13, TACC3, TACSTD2, TADA2A,
TADA2B, TADA3, TAF1, TAF10, TAF11, TAF12, TAF13, TAF15, TAF1B, TAF2, TAF3, TAF4, TAF4B, TAF5, TAF5L, TAF6, TAF6L, TAF7, TAF8, TAF9, TAFA2, TAL1, TALDO1, TARBP1, TARBP2,
TARDBP, TARS3, TASL, TAX1BP3, TBC1D14, TBC1D5, TBCB, TBK1, TBL1X, TBL1XR1, TBL1Y, TBP, TBPL2, TBR1, TBX1, TBX18, TBX2, TBX20, TBX21, TBX22, TBX3, TBX5, TBXT, TC2N, TCEA1,
TCEA2, TCEA3, TCEAL1, TCEAL7, TCEANC, TCEANC2, TCERG1, TCERG1L, TCF12, TCF15, TCF19, TCF20, TCF21, TCF25, TCF3, TCF4, TCF7, TCF7L1, TCF7L2, TCFL5, TCIM, TCP10L, TCTN3, TDG, TDP1,
TDP2, TDRD3, TDRD9, TDRP, TEAD1, TEAD2, TEAD4, TECPR1, TECR, TEF, TEKT1, TEKT2, TEKT3, TEKT4, TEKT5, TELO2, TENM1, TENM2, TENM4, TENT4A, TENT5B, TENT5C, TERF1, TERF2, TERF2IP,
TERT, TES, TESC, TESK1, TESK2, TESMIN, TET1, TET2, TET3, TEX10, TEX15, TEX19, TEX264, TEX35, TEX55, TFAM, TFAP2A, TFAP2B, TFAP2C, TFAP2D, TFAP2E, TFAP4, TFCP2, TFCP2L1, TFDP1,
TFDP2, TFDP3, TFE3, TFEB, TFEC, TFG, TFPT, TFRC, TGFB1, TGFB1I1, TGFB3, TGFBR1, TGFBRAP1, TGIF2, TGM2, TGS1, TH, THAP1, THAP10, THAP2, THAP5, THAP7, THEMIS, THOC1, THOC5,
THOC6, THOC7, THRA, THRAP3, THRB, THYN1, TIA1, TIAL1, TICRR, TIGAR, TIGD1, TIGD2, TIGD3, TIGD4, TIGD5, TIGD6, TIGD7, TIMELESS, TIMP3, TIPARP, TIPIN, TJP2, TJP3, TKFC, TLDC2,
TLE1, TLE2, TLE3, TLE4, TLE5, TLE6, TLE7, TLK1, TLK2, TLX1, TLX2, TLX3, TM7SF2, TMA16, TMBIM1, TMBIM6, TMCO2, TMED10, TMED2, TMED5, TMEM115, TMEM165, TMEM190, TMEM192, TMEM250,
TMEM38B, TMEM53, TMEM63A, TMEM89, TMEM9, TMEM91, TMEM98, TMPO, TMSB4X, TNFAIP3, TNFSF13B, TNIK, TNK2, TNKS, TNKS2, TNNI2, TNNI3K, TNP1, TNPO1, TNPO2, TNPO3, TNRC6A, TOB1, TOB2, TOMM34,
TOP1, TOP2A, TOP2B, TOP3A, TOP3B, TOPBP1, TOPORS, TOR1A, TOR1AIP1, TOX, TOX2, TOX3, TOX4, TP53, TP53BP1, TP53BP2, TP53INP1, TP53INP2, TP53RK, TP53TG3, TP53TG5, TP63, TP73, TPI1, TPPP,
TPR, TPRKB, TPRX1, TPRXL, TPT1, TPX2, TRA2A, TRA2B, TRAF4, TRAF6, TRAF7, TRAIP, TRAK1, TRAPPC12, TRAPPC14, TRAPPC2, TRAPPC2B, TRAPPC2L, TRAPPC6A, TRAPPC6B, TRDMT1, TRERF1, TRH, TRIAP1, TRIB1,
TRIB2, TRIB3, TRIM15, TRIM21, TRIM22, TRIM24, TRIM27, TRIM28, TRIM32, TRIM33, TRIM35, TRIM39, TRIM52, TRIM66, TRIM68, TRIM69, TRIM7, TRIM8, TRIP10, TRIP12, TRIP13, TRIP4, TRIP6, TRL-AAG2-1, TRMT1,
TRMT10A, TRMT10B, TRMT10C, TRMT1L, TRMT6, TRMT61A, TRMT9B, TRNAU1AP, TRNT1, TRO, TRPS1, TRRAP, TRUB1, TSBP1, TSC1, TSC2, TSC22D1, TSHZ1, TSHZ2, TSHZ3, TSLIG1, TSLIG2, TSLIG3A, TSLIG3B, TSN,
TSNAX, TSPAN1, TSPAN15, TSPO, TSPY1, TSPY2, TSPY3, TSPY4, TSPY9, TSPYL1, TSPYL2, TSPYL3, TSPYL4, TSPYL5, TSPYL6, TSR2, TSSC4, TSSK2, TSSK6, TTBK1, TTBK2, TTC3, TTC4, TTI1, TTI2,
TTK, TUB, TUBA1A, TUBA1C, TUBA3C, TUBA3E, TUBB2A, TUBB2B, TUBB3, TUBB4A, TUBB4B, TUBB6, TUBG1, TUBG2, TULP3, TWIST1, TWIST2, TXK, TXN, TXNL4A, TYK2, TYMS, TYR, TYRO3, TYRP1,
U2AF2, U2SURP, UACA, UBA1, UBA2, UBA3, UBA5, UBA52, UBA7, UBAP1, UBAP2, UBAP2L, UBASH3A, UBB, UBD, UBE2B, UBE2C, UBE2D1, UBE2D2, UBE2D3, UBE2D4, UBE2E1, UBE2E2, UBE2E3, UBE2F,
UBE2H, UBE2I, UBE2J1, UBE2J2, UBE2K, UBE2L3, UBE2L5, UBE2L6, UBE2M, UBE2N, UBE2NL, UBE2O, UBE2Q1, UBE2Q2, UBE2QL1, UBE2S, UBE2T, UBE2V1, UBE2V2, UBE2W, UBE2Z, UBE3D, UBE4A, UBE4B, UBIAD1,
UBL4A, UBLCP1, UBN1, UBN2, UBOX5, UBP1, UBQLN4, UBR5, UBTF, UBTFL1, UBTFL6, UBXN1, UBXN2A, UBXN2B, UBXN7, UBXN8, UCHL5, UFD1, UFL1, UFM1, UFSP2, UGDH, UGP2, UGT1A6, UHMK1,
UHRF1, UHRF2, UIMC1, ULBP2, UMPS, UNC13D, UNG, UPF1, UPF2, UPF3A, UPF3B, UPRT, URI1, URM1, USB1, USF1, USF2, USP1, USP10, USP11, USP12P1, USP13, USP15, USP16, USP17L1,
USP17L11, USP17L12, USP17L13, USP17L15, USP17L17, USP17L18, USP17L19, USP17L2, USP17L20, USP17L21, USP17L22, USP17L24, USP17L3, USP17L4, USP17L5, USP17L6P, USP17L7, USP17L8, USP18, USP24, USP25, USP26, USP28, USP29, USP3,
USP30, USP31, USP34, USP35, USP36, USP37, USP38, USP39, USP4, USP40, USP41P, USP42, USP44, USP45, USP46, USP47, USP48, USP5, USP7, USP9X, USP9Y, UTF1, UTP18, UTP3, UXT,
VAC14, VAMP2, VAMP3, VAMP7, VBP1, VCP, VCPIP1, VCX, VCX3A, VCX3B, VDAC1, VDAC2, VDAC3, VEZF1, VGF, VGLL1, VGLL2, VGLL3, VGLL4, VHL, VIRMA, VPS25, VPS26C, VPS29, VPS37A,
VPS4A, VPS4B, VPS51, VPS53, VPS72, VRK1, VRK2, VRK3, VSTM2A, VSX1, VSX2, VTA1, VTI1A, VTI1B, VTN, VXN, WAC, WAPL, WARS1, WAS, WASHC2A, WASHC2C, WASL, WBP11, WBP2,
WBP2NL, WBP4, WDFY1, WDFY2, WDR13, WDR24, WDR26, WDR33, WDR37, WDR4, WDR48, WDR5, WDR59, WDR62, WDR70, WDR74, WDR76, WDR77, WEE1, WEE2, WHR1, WIZ, WNT2B, WRN, WRNIP1,
WT1, WTAP, WTIP, WWC1, WWOX, WWP2, WWTR1, XAB2, XBP1, XIAP, XPA, XPC, XPO1, XPO4, XPO5, XPO6, XPO7, XRCC1, XRCC2, XRCC3, XRCC4, XRCC5, XRCC6, XRN1, XRN2,
XRRA1, YAF2, YAP1, YARS1, YBEY, YBX1, YBX2, YBX3, YEATS4, YIF1A, YIPF3, YIPF4, YIPF5, YLPM1, YPEL5, YTHDC1, YTHDF2, YWHAE, YWHAZ, YY1, YY1AP1, YY2, ZBED1, ZBED2, ZBED4,
ZBED6, ZBTB1, ZBTB10, ZBTB14, ZBTB16, ZBTB18, ZBTB20, ZBTB21, ZBTB3, ZBTB32, ZBTB33, ZBTB38, ZBTB4, ZBTB40, ZBTB42, ZBTB47, ZBTB49, ZBTB5, ZBTB6, ZBTB7A, ZBTB8B, ZC3H12A, ZC3H12B, ZC3H12C, ZC3H12D,
ZC3H13, ZC3H14, ZC3H3, ZC3H4, ZC3H6, ZC3H8, ZC3HAV1, ZC3HC1, ZC4H2, ZCCHC12, ZCCHC18, ZCCHC8, ZCWPW1, ZCWPW2, ZDHHC17, ZDHHC20, ZEB1, ZEB2, ZFC3H1, ZFHX2, ZFHX3, ZFHX4, ZFP36, ZFP36L1, ZFP36L2,
ZFP64, ZFP69, ZFP69B, ZFP91, ZFPL1, ZFPM1, ZFPM2, ZFTRAF1, ZFY, ZFYVE16, ZFYVE27, ZFYVE9, ZGLP1, ZGPAT, ZHX1, ZHX2, ZHX3, ZIC1, ZIC2, ZIC3, ZIC4, ZIC5, ZKSCAN3, ZKSCAN5, ZMAT2,
ZMIZ1, ZMIZ2, ZMYM2, ZMYND11, ZMYND8, ZNF10, ZNF101, ZNF12, ZNF14, ZNF142, ZNF146, ZNF16, ZNF174, ZNF207, ZNF217, ZNF219, ZNF22, ZNF224, ZNF232, ZNF236, ZNF24, ZNF256, ZNF263, ZNF268, ZNF281,
ZNF292, ZNF296, ZNF300, ZNF316, ZNF317, ZNF326, ZNF335, ZNF33A, ZNF341, ZNF345, ZNF346, ZNF35, ZNF350, ZNF354A, ZNF366, ZNF367, ZNF37A, ZNF385A, ZNF385B, ZNF385C, ZNF385D, ZNF395, ZNF398, ZNF407, ZNF408,
ZNF410, ZNF423, ZNF425, ZNF431, ZNF433, ZNF438, ZNF44, ZNF441, ZNF442, ZNF443, ZNF445, ZNF451, ZNF462, ZNF471, ZNF485, ZNF488, ZNF496, ZNF501, ZNF502, ZNF503, ZNF507, ZNF513, ZNF516, ZNF517, ZNF521,
ZNF536, ZNF540, ZNF541, ZNF563, ZNF57, ZNF571, ZNF572, ZNF580, ZNF589, ZNF597, ZNF608, ZNF609, ZNF625, ZNF627, ZNF638, ZNF639, ZNF644, ZNF649, ZNF652, ZNF653, ZNF655, ZNF664, ZNF672, ZNF675, ZNF696,
ZNF700, ZNF703, ZNF704, ZNF706, ZNF709, ZNF71, ZNF711, ZNF746, ZNF750, ZNF76, ZNF766, ZNF771, ZNF777, ZNF780B, ZNF784, ZNF786, ZNF787, ZNF788P, ZNF791, ZNF799, ZNF804A, ZNF804B, ZNF823, ZNF827, ZNF830,
ZNF833P, ZNF844, ZNF85, ZNF878, ZNF91, ZNG1A, ZNG1B, ZNG1C, ZNG1E, ZNG1F, ZNHIT1, ZNHIT3, ZNHIT6, ZNRF1, ZNRF2, ZPBP, ZPBP2, ZPR1, ZRANB1, ZSCAN10, ZSCAN26, ZW10, ZXDA, ZXDB, ZXDC,
ZYX
